calcium ion transmembrane transport
Escherichia coli K-12, Gene Ontology annotations

A process in which a calcium ion is transported from one side of a membrane to the other by means of some agent such as a transporter or pore.

Identifier: GO:0070588
Synonyms: calcium ion membrane transport; transmembrane calcium transport
Parent terms: is a calcium ion transport; is a monoatomic cation transmembrane transport
Aspect: biological process
Evidence codes: IBA biological aspect of ancestor; IEA electronic annotation

Genes annotated directly (4):
- chaA (Na(+)/K(+):H(+) antiporter ChaA): involved in, IEA
- ybhL (Bax1-I family protein YbhL): involved in, IEA
- yccA (modulator of FtsH protease): involved in, IEA
- yrbG (putative transport protein YrbG): involved in, IBA
